# cysteine-tRNA ligase activity

Organism: Drosophila melanogaster
Source: Gene Ontology annotations
Aspect: molecular function
Evidence codes: IBA biological aspect of ancestor; IEA electronic annotation; ISS sequence or structural similarity; TAS traceable author statement

Catalysis of the reaction: ATP + L-cysteine + tRNA(Cys) = AMP + diphosphate + L-cysteinyl-tRNA(Cys).

Genes annotated directly (2):
- CysRS (Cysteinyl-tRNA synthetase): enables, TAS PMID:26761199; IEA; ISS; IBA
- CysRS-m (Cysteinyl-tRNA synthetase, mitochondrial): enables, TAS PMID:26761199; IEA; IBA

Identifier: GO:0004817
Synonyms: cysteinyl-tRNA synthetase activity
Parent terms: is a aminoacyl-tRNA ligase activity
